Upper Airway Obstruction
Homo sapiens, Rat Genome Database disease ontology annotations

A blockage of the upper airway, which can be in the trachea, voice box (laryngeal), or throat (pharyngeal) areas.

Identifier: DOID:9007827
Synonyms: upper respiratory tract obstruction
Parent terms: is a Airway Obstruction
Evidence codes: IAGP association of genotype and phenotype; ISO sequence orthology

Genes annotated directly (5):
- CDK13 (cyclin dependent kinase 13): IAGP from ClinVar PMID:25741868
- GHRH (growth hormone releasing hormone): ISO PMID:21406516
- GHRHR (growth hormone releasing hormone receptor): ISO PMID:21406516
- MT-ND5 (mitochondrially encoded NADH dehydrogenase 5): IAGP from ClinVar PMID:18977334
- SLC12A2 (solute carrier family 12 member 2): IAGP from ClinVar PMID:25741868
